KLF8 (Homo sapiens): relations recorded in curated interaction databases

KLF8 interacts with ACTR5 (IntAct/BioGRID) [PMID 35140242]; ACTR8 (IntAct/BioGRID) [PMID 35140242]; ADNP (IntAct/BioGRID) [PMID 35140242]; ADRM1 (IntAct/BioGRID) [PMID 35140242]; AIFM1 (IntAct/BioGRID) [PMID 35140242]; AKAP8 (IntAct/BioGRID) [PMID 35140242]; AKAP8L (IntAct/BioGRID) [PMID 35140242]; ANTXR1 (IntAct/BioGRID) [PMID 26496610]; APP (BioGRID) [PMID 21832049]; ARHGAP24 (BioGRID) [PMID 36168627]; ARID2 (IntAct/BioGRID) [PMID 35140242]; ARID4B (IntAct/BioGRID) [PMID 35140242]; ATAD3A (IntAct/BioGRID) [PMID 35140242]; ATF7IP (IntAct/BioGRID) [PMID 35140242]; ATP2A2 (IntAct/BioGRID) [PMID 35140242]; ATP5F1C (IntAct/BioGRID) [PMID 35140242]; ATP5PO (IntAct/BioGRID) [PMID 35140242]; ATXN1 (IntAct/BioGRID) [PMID 35140242]; BAP1 (IntAct/BioGRID) [PMID 35140242]; BAZ1B (IntAct/BioGRID) [PMID 35140242]; BCOR (IntAct/BioGRID) [PMID 35140242]; BCORL1 (IntAct/BioGRID) [PMID 35140242]; BICRA (IntAct/BioGRID) [PMID 35140242]; BIN1 (IntAct/BioGRID) [PMID 26496610]; BPTF (IntAct/BioGRID) [PMID 35140242].
KLF8 interacts with BRD2 (IntAct/BioGRID) [PMID 35140242]; BRD8 (IntAct/BioGRID) [PMID 35140242]; BRMS1L (IntAct/BioGRID) [PMID 35140242]; BUD23 (IntAct/BioGRID) [PMID 35140242]; C7orf50 (IntAct/BioGRID) [PMID 35140242]; CALU (IntAct/BioGRID) [PMID 35140242]; CANX (IntAct/BioGRID) [PMID 35140242]; CAPRIN1 (IntAct/BioGRID) [PMID 35140242]; CCAR2 (IntAct/BioGRID) [PMID 35140242]; CCDC59 (IntAct/BioGRID) [PMID 35140242]; CDCA2 (IntAct/BioGRID) [PMID 35140242]; CHD7 (IntAct/BioGRID) [PMID 35140242]; CIC (IntAct/BioGRID) [PMID 35140242]; CLPX (IntAct/BioGRID) [PMID 35140242]; COX4I1 (IntAct/BioGRID) [PMID 35140242]; COX6B1 (IntAct/BioGRID) [PMID 35140242]; CPVL (IntAct/BioGRID) [PMID 35140242]; CREBBP (IntAct/BioGRID) [PMID 20107328, 35140242]; CTBP1 (IntAct/BioGRID) [PMID 21416054, 35140242]; CTBP2 (IntAct/BioGRID/HPRD) [PMID 10756197, 35140242]; CTCF (IntAct/BioGRID) [PMID 35140242]; DDX24 (IntAct/BioGRID) [PMID 35140242]; DDX27 (IntAct/BioGRID) [PMID 35140242]; DDX56 (IntAct/BioGRID) [PMID 35140242]; DEAF1 (IntAct/BioGRID) [PMID 35140242].
KLF8 interacts with DGCR8 (IntAct/BioGRID) [PMID 26496610]; DMAP1 (IntAct/BioGRID) [PMID 35140242]; E2F6 (IntAct/BioGRID) [PMID 35140242]; EHMT1 (IntAct/BioGRID) [PMID 35140242]; EHMT2 (IntAct/BioGRID) [PMID 35140242]; EIF3A (IntAct/BioGRID) [PMID 35140242]; EIF3B (IntAct/BioGRID) [PMID 35140242]; EIF3C (IntAct/BioGRID) [PMID 35140242]; EIF3D (IntAct/BioGRID) [PMID 35140242]; EIF3E (IntAct/BioGRID) [PMID 35140242]; EIF3G (IntAct/BioGRID) [PMID 35140242]; EIF3H (IntAct/BioGRID) [PMID 35140242]; EIF3I (IntAct/BioGRID) [PMID 35140242]; EIF3L (IntAct/BioGRID) [PMID 35140242]; EIF4G1 (IntAct/BioGRID) [PMID 35140242]; ELF1 (IntAct/BioGRID) [PMID 35140242]; ELF2 (IntAct/BioGRID) [PMID 35140242]; EMD (IntAct/BioGRID) [PMID 35140242]; EMSY (IntAct/BioGRID) [PMID 35140242]; EP300 (IntAct/BioGRID) [PMID 20107328, 35140242]; EP400 (IntAct/BioGRID) [PMID 35140242]; EPC1 (IntAct/BioGRID) [PMID 35140242]; EPC2 (IntAct/BioGRID) [PMID 35140242]; FBN2 (IntAct/BioGRID) [PMID 35140242]; FBRS (IntAct/BioGRID) [PMID 35140242].
KLF8 interacts with FBRSL1 (IntAct/BioGRID) [PMID 35140242]; FHAD1 (IntAct/BioGRID) [PMID 35140242]; FHL3 (HPRD) [PMID 12556451]; FOXK1 (IntAct/BioGRID) [PMID 35140242]; FOXK2 (IntAct/BioGRID) [PMID 35140242]; FOXP1 (IntAct/BioGRID) [PMID 35140242]; FOXP4 (IntAct/BioGRID) [PMID 35140242]; G3BP1 (IntAct/BioGRID) [PMID 35140242]; G3BP2 (IntAct/BioGRID) [PMID 35140242]; GABPA (IntAct/BioGRID) [PMID 35140242]; GANAB (IntAct/BioGRID) [PMID 35140242]; GAR1 (IntAct/BioGRID) [PMID 35140242]; GATAD1 (IntAct/BioGRID) [PMID 35140242]; GMEB2 (IntAct/BioGRID) [PMID 35140242]; GPATCH4 (IntAct/BioGRID) [PMID 35140242]; GTF2I (IntAct/BioGRID) [PMID 35140242]; GTPBP4 (IntAct/BioGRID) [PMID 35140242]; HDAC2 (IntAct/BioGRID) [PMID 35140242]; HIC2 (IntAct/BioGRID) [PMID 35140242]; HIVEP1 (IntAct/BioGRID) [PMID 35140242]; HMGB1 (IntAct/BioGRID) [PMID 35140242]; HNRNPH3 (IntAct/BioGRID) [PMID 35140242]; HNRNPL (BioGRID) [PMID 28611215]; HNRNPUL1 (IntAct/BioGRID) [PMID 35140242]; HNRNPUL2 (IntAct/BioGRID) [PMID 35140242].
KLF8 interacts with HOXA5 (IntAct/BioGRID) [PMID 35140242]; HSPA4 (IntAct/BioGRID) [PMID 35140242]; HSPA4L (IntAct/BioGRID) [PMID 35140242]; HSPH1 (IntAct/BioGRID) [PMID 35140242]; ILF2 (IntAct/BioGRID) [PMID 35140242]; ING2 (IntAct/BioGRID) [PMID 35140242]; ING3 (IntAct/BioGRID) [PMID 35140242]; INO80 (IntAct/BioGRID) [PMID 35140242]; IRS4 (IntAct/BioGRID) [PMID 35140242]; KANSL3 (IntAct/BioGRID) [PMID 35140242]; KAT2A (IntAct/BioGRID) [PMID 35140242]; KAT2B (IntAct/BioGRID) [PMID 20107328, 35140242]; KAT5 (IntAct/BioGRID) [PMID 35140242]; KDM2B (IntAct/BioGRID) [PMID 35140242]; KIFC1 (IntAct/BioGRID) [PMID 35140242]; KMT2B (IntAct/BioGRID) [PMID 35140242]; KMT2D (IntAct/BioGRID) [PMID 35140242]; L3MBTL2 (IntAct/BioGRID) [PMID 35140242]; L3MBTL3 (IntAct/BioGRID) [PMID 35140242]; LARP1 (IntAct/BioGRID) [PMID 35140242]; LBR (IntAct/BioGRID) [PMID 35140242]; LIN54 (IntAct/BioGRID) [PMID 35140242]; LRRC59 (IntAct/BioGRID) [PMID 35140242]; LSM14A (IntAct/BioGRID) [PMID 35140242]; LSM3 (HPRD) [PMID 15231747].
KLF8 interacts with MAP7 (IntAct/BioGRID) [PMID 35140242]; MAP7D1 (IntAct/BioGRID) [PMID 35140242]; MAX (IntAct/BioGRID) [PMID 35140242]; MAZ (IntAct/BioGRID) [PMID 35140242]; MBTD1 (IntAct/BioGRID) [PMID 35140242]; MEAF6 (IntAct/BioGRID) [PMID 35140242]; MECOM (IntAct/BioGRID) [PMID 35140242]; MEF2D (IntAct/BioGRID) [PMID 35140242]; MGA (IntAct/BioGRID) [PMID 35140242]; MICALL1 (IntAct/BioGRID) [PMID 26496610]; MID1IP1 (IntAct/BioGRID) [PMID 35140242]; MNT (IntAct/BioGRID) [PMID 35140242]; MRPS18B (IntAct/BioGRID) [PMID 35140242]; MRPS34 (IntAct/BioGRID) [PMID 35140242]; MRPS5 (IntAct/BioGRID) [PMID 35140242]; MRPS7 (IntAct/BioGRID) [PMID 35140242]; MRS2 (IntAct/BioGRID) [PMID 35140242]; MSANTD2 (IntAct/BioGRID) [PMID 35140242]; MT-CO2 (IntAct/BioGRID) [PMID 35140242]; MYBL2 (IntAct/BioGRID) [PMID 35140242]; NCOA2 (IntAct/BioGRID) [PMID 35140242]; NCOA3 (IntAct/BioGRID) [PMID 35140242]; NCOR2 (IntAct/BioGRID) [PMID 35140242]; NEDD4 (BioGRID) [PMID 30972179]; NFIA (IntAct/BioGRID) [PMID 35140242].
KLF8 interacts with NFIB (IntAct/BioGRID) [PMID 35140242]; NFIC (IntAct/BioGRID) [PMID 35140242]; NFRKB (IntAct/BioGRID) [PMID 35140242]; NIPBL (IntAct/BioGRID) [PMID 35140242]; NOC4L (IntAct/BioGRID) [PMID 35140242]; NOL4 (IntAct/BioGRID) [PMID 35140242]; NOLC1 (IntAct/BioGRID) [PMID 35140242]; NOP14 (IntAct/BioGRID) [PMID 35140242]; NOP16 (IntAct/BioGRID) [PMID 35140242]; NOP53 (IntAct/BioGRID) [PMID 35140242]; NR2C1 (IntAct/BioGRID) [PMID 35140242]; NR2C2 (IntAct/BioGRID) [PMID 35140242]; NSA2 (IntAct/BioGRID) [PMID 35140242]; NSUN2 (IntAct/BioGRID) [PMID 35140242]; PARP1 (BioGRID) [PMID 21518760]; PAX5 (BioGRID) [PMID 35140242]; PBRM1 (IntAct/BioGRID) [PMID 35140242]; PCGF1 (IntAct/BioGRID) [PMID 35140242]; PCGF6 (IntAct/BioGRID) [PMID 35140242]; PCNA (IntAct/BioGRID) [PMID 35140242]; PDCD5 (IntAct/BioGRID) [PMID 35140242]; PGRMC1 (IntAct/BioGRID) [PMID 35140242]; PHB1 (IntAct/BioGRID) [PMID 35140242]; PHB2 (IntAct/BioGRID) [PMID 35140242]; PHF12 (IntAct/BioGRID) [PMID 35140242].
KLF8 interacts with PHF21A (IntAct/BioGRID) [PMID 35140242]; PHF8 (IntAct/BioGRID) [PMID 35140242]; PITRM1 (IntAct/BioGRID) [PMID 35140242]; POGZ (IntAct/BioGRID) [PMID 35140242]; POM121C (IntAct/BioGRID) [PMID 35140242]; POU2F1 (IntAct/BioGRID) [PMID 35140242]; PPP2R1A (IntAct/BioGRID) [PMID 35140242]; PPP2R2A (IntAct/BioGRID) [PMID 35140242]; PRDM2 (IntAct/BioGRID) [PMID 35140242]; PRDX3 (IntAct/BioGRID) [PMID 35140242]; PRKCSH (IntAct/BioGRID) [PMID 35140242]; PRMT1 (IntAct/BioGRID) [PMID 35140242]; PRR12 (IntAct/BioGRID) [PMID 35140242]; PRRC2A (IntAct/BioGRID) [PMID 35140242]; PRRC2B (IntAct/BioGRID) [PMID 35140242]; PRRC2C (IntAct/BioGRID) [PMID 35140242]; PSMA1 (IntAct/BioGRID) [PMID 35140242]; PSMA2 (IntAct/BioGRID) [PMID 35140242]; PSMA3 (IntAct/BioGRID) [PMID 35140242]; PSMA4 (IntAct/BioGRID) [PMID 35140242]; PSMA5 (IntAct/BioGRID) [PMID 35140242]; PSMA6 (IntAct/BioGRID) [PMID 35140242]; PSMA7 (IntAct/BioGRID) [PMID 35140242]; PSMB1 (IntAct/BioGRID) [PMID 35140242]; PSMB2 (IntAct/BioGRID) [PMID 35140242].
KLF8 interacts with PSMB3 (IntAct/BioGRID) [PMID 35140242]; PSMB4 (IntAct/BioGRID) [PMID 35140242]; PSMB5 (IntAct/BioGRID) [PMID 35140242]; PSMB6 (IntAct/BioGRID) [PMID 35140242]; PSMB7 (IntAct/BioGRID) [PMID 35140242]; PSMC1 (IntAct/BioGRID) [PMID 35140242]; PSMC2 (IntAct/BioGRID) [PMID 35140242]; PSMC3 (IntAct/BioGRID) [PMID 35140242]; PSMC4 (IntAct/BioGRID) [PMID 35140242]; PSMC5 (IntAct/BioGRID) [PMID 35140242]; PSMC6 (IntAct/BioGRID) [PMID 35140242]; PSMD1 (IntAct/BioGRID) [PMID 35140242]; PSMD11 (IntAct/BioGRID) [PMID 35140242]; PSMD12 (IntAct/BioGRID) [PMID 35140242]; PSMD13 (IntAct/BioGRID) [PMID 35140242]; PSMD14 (IntAct/BioGRID) [PMID 35140242]; PSMD2 (IntAct/BioGRID) [PMID 35140242]; PSMD3 (IntAct/BioGRID) [PMID 35140242]; PSMD4 (IntAct/BioGRID) [PMID 35140242]; PSMD6 (IntAct/BioGRID) [PMID 35140242]; PSMD7 (IntAct/BioGRID) [PMID 35140242]; PSMD8 (IntAct/BioGRID) [PMID 35140242]; PSME3 (IntAct/BioGRID) [PMID 35140242]; PTMA (IntAct/BioGRID) [PMID 35140242]; PWP1 (IntAct/BioGRID) [PMID 35140242].
KLF8 interacts with QSER1 (IntAct/BioGRID) [PMID 35140242]; RAD21 (IntAct/BioGRID) [PMID 35140242]; RBM28 (IntAct/BioGRID) [PMID 35140242]; RBM34 (IntAct/BioGRID) [PMID 35140242]; RCN1 (IntAct/BioGRID) [PMID 35140242]; RCN2 (IntAct/BioGRID) [PMID 35140242]; RHOA (IntAct/BioGRID) [PMID 35140242]; RING1 (IntAct/BioGRID) [PMID 35140242]; RLF (IntAct/BioGRID) [PMID 35140242]; RPL26L1 (BioGRID) [PMID 35140242]; RPL36 (IntAct/BioGRID) [PMID 35140242]; RPL36A (BioGRID) [PMID 35140242]; RPL36AL (BioGRID) [PMID 35140242]; RPL37A (IntAct/BioGRID) [PMID 35140242]; RPL39 (BioGRID) [PMID 35140242]; RPS10 (IntAct/BioGRID) [PMID 35140242]; RPS11 (IntAct/BioGRID) [PMID 35140242]; RPS13 (IntAct/BioGRID) [PMID 35140242]; RPS15 (IntAct/BioGRID) [PMID 35140242]; RPS17 (IntAct/BioGRID) [PMID 35140242]; RPS29 (IntAct/BioGRID) [PMID 35140242]; RPS5 (IntAct/BioGRID) [PMID 35140242]; RREB1 (IntAct/BioGRID) [PMID 35140242]; RRP12 (IntAct/BioGRID) [PMID 35140242]; RUVBL2 (IntAct/BioGRID) [PMID 35140242].
KLF8 interacts with SAMD11 (IntAct/BioGRID) [PMID 35140242]; SAP130 (IntAct/BioGRID) [PMID 35140242]; SEC13 (IntAct/BioGRID) [PMID 35140242]; SEC16A (IntAct/BioGRID) [PMID 35140242]; SETD1A (IntAct/BioGRID) [PMID 35140242]; SGSM3 (BioGRID) [PMID 26496610]; SLC5A9 (IntAct/BioGRID) [PMID 35140242]; SMC3 (IntAct/BioGRID) [PMID 35140242]; SOX5 (IntAct/BioGRID) [PMID 35140242]; SP1 (IntAct/BioGRID) [PMID 35140242]; SPEN (IntAct/BioGRID) [PMID 35140242]; ST13P4 (IntAct/BioGRID) [PMID 35140242]; STAU1 (IntAct/BioGRID) [PMID 35140242]; SUDS3 (IntAct/BioGRID) [PMID 35140242]; SUMO2 (IntAct/BioGRID) [PMID 35140242]; SUPT20H (IntAct/BioGRID) [PMID 35140242]; TADA2B (IntAct/BioGRID) [PMID 35140242]; TADA3 (IntAct/BioGRID) [PMID 35140242]; TAF12 (IntAct/BioGRID) [PMID 35140242]; TAF2 (IntAct/BioGRID) [PMID 35140242]; TAF3 (IntAct/BioGRID) [PMID 35140242]; TAF4 (IntAct/BioGRID) [PMID 35140242]; TAF5 (IntAct/BioGRID) [PMID 35140242]; TAF5L (IntAct/BioGRID) [PMID 35140242]; TAF6 (IntAct/BioGRID) [PMID 35140242].
KLF8 interacts with TAF9 (IntAct/BioGRID) [PMID 35140242]; TAF9B (IntAct/BioGRID) [PMID 35140242]; TCF7L2 (IntAct/BioGRID) [PMID 35140242]; TFDP1 (IntAct/BioGRID) [PMID 35140242]; TFE3 (IntAct/BioGRID) [PMID 35140242]; TLE5 (IntAct/BioGRID) [PMID 35140242]; TMED10 (IntAct/BioGRID) [PMID 35140242]; TMED2 (IntAct/BioGRID) [PMID 35140242]; TRIM24 (IntAct/BioGRID) [PMID 35140242]; TRIM33 (IntAct/BioGRID) [PMID 35140242]; TRMT112 (IntAct/BioGRID) [PMID 35140242]; TRPS1 (IntAct/BioGRID) [PMID 35140242]; UBN2 (IntAct/BioGRID) [PMID 35140242]; UBTF (IntAct/BioGRID) [PMID 35140242]; USP27X (IntAct/BioGRID) [PMID 35140242]; VAPA (IntAct/BioGRID) [PMID 35140242]; VDAC1 (IntAct/BioGRID) [PMID 35140242]; VDAC2 (IntAct/BioGRID) [PMID 35140242]; VDAC3 (IntAct/BioGRID) [PMID 35140242]; VPS72 (IntAct/BioGRID) [PMID 35140242]; WIZ (IntAct/BioGRID) [PMID 35140242]; XPO1 (BioGRID) [PMID 21518760]; XRN2 (IntAct/BioGRID) [PMID 35140242]; YEATS2 (IntAct/BioGRID) [PMID 35140242]; YTHDF2 (IntAct/BioGRID) [PMID 35140242].
KLF8 interacts with YTHDF3 (IntAct/BioGRID) [PMID 35140242]; YY1 (IntAct/BioGRID) [PMID 35140242]; ZBTB14 (IntAct/BioGRID) [PMID 35140242]; ZEB1 (IntAct/BioGRID) [PMID 35140242]; ZEB2 (IntAct/BioGRID) [PMID 35140242]; ZHX1 (IntAct/BioGRID) [PMID 35140242]; ZHX2 (IntAct/BioGRID) [PMID 35140242]; ZKSCAN1 (IntAct/BioGRID) [PMID 35140242]; ZKSCAN4 (IntAct/BioGRID) [PMID 35140242]; ZMYM2 (IntAct/BioGRID) [PMID 35140242]; ZMYM3 (IntAct/BioGRID) [PMID 35140242]; ZMYM4 (IntAct/BioGRID) [PMID 35140242]; ZNF131 (IntAct/BioGRID) [PMID 35140242]; ZNF148 (IntAct/BioGRID) [PMID 35140242]; ZNF217 (IntAct/BioGRID) [PMID 35140242]; ZNF281 (IntAct/BioGRID) [PMID 35140242]; ZNF485 (IntAct/BioGRID) [PMID 35140242]; ZNF512 (IntAct/BioGRID) [PMID 35140242]; ZNF516 (IntAct/BioGRID) [PMID 35140242]; ZNF609 (IntAct/BioGRID) [PMID 35140242]; ZNF611 (IntAct/BioGRID) [PMID 35140242]; ZNF638 (IntAct/BioGRID) [PMID 35140242]; ZNF644 (IntAct/BioGRID) [PMID 35140242]; ZNF66 (IntAct/BioGRID) [PMID 35140242]; ZNF721 (IntAct/BioGRID) [PMID 35140242].
KLF8 interacts with ZNF768 (IntAct/BioGRID) [PMID 35140242]; ZNF771 (IntAct/BioGRID) [PMID 35140242]; ZSCAN21 (IntAct/BioGRID) [PMID 35140242]; ZZZ3 (IntAct/BioGRID) [PMID 35140242].